PMC9090837-41467 2022 30207 MOESM4 ESM.xlsx-hTSC Essential TFs-AHCTF1 AHCTF1
Homo sapiens, Enrichr library Rummagene transcription factors

Study: PMC9090837
Set type: gene sets mined from supplementary tables of open-access papers
Resource: https://rummagene.com/

Genes (119):
HIF3A USF2 NRF1 SFPQ HINFP FOXM1 E2F4 HIC2 CENPT CDC5L PAXBP1 ZNF735 TFDP1 RCOR1 ATF4 GRHL1 FOXD2 SSRP1 GABPB1 MYRF ZNF407 BATF3 FOSL1 ZNF322 SREBF2
TSC22D2 MYBL2 YY1 CENPS PHB1 ZNF408 FOXD4L5 HES7 ZNF236 ZBTB1 PREB PRDM15 ZFP91 GRHL2 CEBPZ ZBTB2 PATZ1 MTF1 ZNF561 ARID5B FOXD4L4 ZNF562 ZFP36L1 ZFHX3 TERF2
GATAD2A MYT1L SRF ETV4 TADA2B BLZF1 CENPA PRRX2 GTF3A TERF1 ZNF506 TEAD1 CENPX TFAP2C THAP11 ETV1 TTF1 ATMIN NFX1 E4F1 THRB TADA2A GATA2 TEAD4 NCOR1
ZBTB35 DLX1 SMARCC2 ZNF276 FOXD4L6 MIS18BP1 GFI1B CTCF ZNF622 ZNF679 JUN ZNF488 TLX2 SP2 KLF6 FOXD4L3 HMGA1 ZNF722 DNAJC2 CSRNP2 MLX MSX2 ZNF22 THAP1 SON
NKRF WDHD1 TFDP3 JUND FOXD4L1 ZNF486 CENPS-CORT UBTF ZBTB17 KLF16 FOXD4 PIAS4 ZNF266 KRABD5 ARID3A SETDB1 PKNOX1 ZNF212 GTF2I
